Npy2r
Mus musculus, miEAA, miRTarBase mature

microRNAs (2):
mmu-miR-19b-3p, mmu-miR-301b-3p
